brain small vessel disease
Danio rerio, Alliance of Genome Resources disease annotations

A brain disease characterized by abnormalities in the small blood vessels in the brain.

Identifier: DOID:0112313
Synonyms: brain small vessel diseases; BSVD; cerebral microangiopathies; cerebral microangiopathy; cerebral small vessel disease; cerebral small vessel diseases
Parent terms: is a cerebrovascular disease
Child terms with annotated genes: autosomal recessive brain small vessel disease 2B (1); brain small vessel disease 4 (1); brain small vessel disease 5 with osteoporosis (2); brain small vessel disease 6 with leukoencephalopathy (1); CST3-related cerebral amyloid angiopathy (3); brain small vessel disease 1 (1); autosomal dominant brain small vessel disease 2A (1); brain small vessel disease 3 (2); Fabry disease (6); MELAS syndrome (3)
Evidence codes: IEA electronic annotation

Associated genes (6):
- sele (selectin E): marker via orthology, IEA based on SELP (Hsa)
- fga (fibrinogen alpha chain): implicated via orthology, IEA based on FGA (Hsa)
- thbd (thrombomodulin): marker via orthology, IEA based on THBD (Hsa)
- selp (selectin P): marker via orthology, IEA based on SELP (Hsa)
- fgg (fibrinogen gamma chain): implicated via orthology, IEA based on FGG (Hsa)
- nr1d1 (nuclear receptor subfamily 1, group d, member 1): implicated via orthology, IEA based on NR1D1 (Hsa)

Further genes annotated to more specific terms (20):
- ace (angiotensin I converting enzyme (peptidyl-dipeptidase A) 1)
- agt (angiotensinogen)
- arhgef15a (Rho guanine nucleotide exchange factor 15a)
- arhgef15b (Rho guanine nucleotide exchange factor 15b)
- col4a1 (collagen, type IV, alpha 1)
- col4a2 (collagen, type IV, alpha 2)
- colgalt1a (collagen beta(1-O)galactosyltransferase 1a)
- colgalt1b (collagen beta(1-O)galactosyltransferase 1b)
- cst3 (cystatin C (amyloid angiopathy and cerebral hemorrhage))
- ctsa (cathepsin A)
- gla (galactosidase, alpha)
- itm2ba (integral membrane protein 2Ba)
- itm2bb (integral membrane protein 2Bb)
- mt-co3 (cytochrome c oxidase III, mitochondrial)
- mt-nd1 (NADH dehydrogenase 1, mitochondrial)
- mt-nd5 (NADH dehydrogenase 5, mitochondrial)
- naga (N-acetylgalactosaminidase, alpha)
- nit1 (nitrilase 1)
- vdra (vitamin D receptor a)
- vdrb (vitamin D receptor b)
